# otolith morphogenesis

Organism: Macaca mulatta
Source: Gene Ontology annotations
Aspect: biological process
Evidence codes: IBA biological aspect of ancestor

The process in which the anatomical structures of an otolith are generated and organized.

Genes annotated directly (2):
- LRIG1 (leucine rich repeats and immunoglobulin like domains 1): involved in, IBA
- TTC39C (tetratricopeptide repeat domain 39C): involved in, IBA

Further genes annotated to more specific terms (1):
OTOP1

Identifier: GO:0032474
Parent terms: is a embryonic morphogenesis; part of inner ear morphogenesis; part of otolith development
Child terms with annotated genes: otolith formation (1)
